Organism: Homo sapiens
Source: Enrichr library Transcription Factor PPIs
Set type: proteins that physically interact with the named protein or belong to its complex

Genes (41):
- CBFB (core-binding factor subunit beta)
- CDK4 (cyclin dependent kinase 4)
- CTNNB1 (catenin beta 1)
- DLG4 (discs large MAGUK scaffold protein 4)
- EP300 (EP300 lysine acetyltransferase)
- EZH2 (enhancer of zeste 2 polycomb repressive complex 2 subunit)
- FYN (FYN proto-oncogene, Src family tyrosine kinase)
- HDAC1 (histone deacetylase 1)
- HDAC2 (histone deacetylase 2)
- HDAC4 (histone deacetylase 4)
- HDAC5 (histone deacetylase 5)
- HDAC9 (histone deacetylase 9)
- LCK (LCK proto-oncogene, Src family tyrosine kinase)
- LEF1 (lymphoid enhancer binding factor 1)
- MDM2 (MDM2 proto-oncogene)
- NOTCH1 (notch receptor 1)
- PHB2 (prohibitin 2)
- PIM1 (Pim-1 proto-oncogene, serine/threonine kinase)
- PIN1 (peptidylprolyl cis/trans isomerase, NIMA-interacting 1)
- PML (PML nuclear body scaffold)
- RBPJ (recombination signal binding protein for immunoglobulin kappa J region)
- SDHA (succinate dehydrogenase complex flavoprotein subunit A)
- SIRT2 (sirtuin 2)
- SIRT3 (sirtuin 3)
- SMAD1 (SMAD family member 1)
- SMAD2 (SMAD family member 2)
- SMAD3 (SMAD family member 3)
- SMAD5 (SMAD family member 5)
- SMURF1 (SMAD specific E3 ubiquitin protein ligase 1)
- SMURF2 (SMAD specific E3 ubiquitin protein ligase 2)
- SP110 (SP110 nuclear body protein)
- SRC (SRC proto-oncogene, non-receptor tyrosine kinase)
- SUV39H1 (SUV39H1 histone lysine methyltransferase)
- TBX21 (T-box transcription factor 21)
- TCF7 (transcription factor 7)
- TCF7L1 (transcription factor 7 like 1)
- TCF7L2 (transcription factor 7 like 2)
- TLE1 (TLE family member 1, transcriptional corepressor)
- TRIM3 (tripartite motif containing 3)
- UBC (ubiquitin C)
- VDR (vitamin D receptor)

Set: RUNX3
